positive regulation of vesicle transport along microtubule
Gallus gallus, Gene Ontology annotations

Any process that activates or increases the frequency, rate or extent of vesicle transport along microtubule.

Identifier: GO:1901610
Synonyms: activation of microtubule-based vesicle localization; positive regulation of microtubule-based vesicle localization; up regulation of microtubule-based vesicle localization; up regulation of vesicle transport along microtubule; up-regulation of microtubule-based vesicle localization; up-regulation of vesicle transport along microtubule
Parent terms: is a positive regulation of intracellular transport; is a regulation of vesicle transport along microtubule
Regulates: positively regulates vesicle transport along microtubule
Child terms with annotated genes: positive regulation of anterograde synaptic vesicle transport (1)
Aspect: biological process
Evidence codes: IBA biological aspect of ancestor; IEA electronic annotation

Genes annotated directly (1):
- STK11 (serine/threonine kinase 11): involved in, IBA; IEA

Further genes annotated to more specific terms (1):
- BORCS5 (BLOC-1 related complex subunit 5)
